# Left aortic arch with cervical origin of the right subclavian artery

Organism: Homo sapiens
Source: Human Phenotype Ontology gene annotations

Genes with this phenotype in their diseases (1):
- PLD1 (phospholipase D1): cardiac valvular defect, developmental (OMIM:212093, 1/6)

Identifier: HP:0011591
Parent terms: is a Abnormal branching pattern of left aortic arch
